# APOC1

Organism: Homo sapiens
Source: Harmonizome dataset Pathway Commons Protein-Protein Interactions
Set type: interacting protein
Association: protein-protein associations from low-throughput or high-throughput protein-protein interaction data
Measurement: association by data aggregation

apolipoprotein C-I. The protein encoded by this gene is a member of the apolipoprotein C1 family. This gene is expressed primarily in the liver, and it is activated when monocytes differentiate into macrophages. A pseudogene of this gene is located 4 kb downstream in the same orientation, on the same chromosome. This gene is mapped to chromosome 19, where it resides within a apolipoprotein gene cluster. Alternatively spliced transcript variants have been found for this gene, but the biological validity of some variants has not been determined. [provided by RefSeq, Jul 2008] (NCBI Entrez Gene Database, 341)

Genes (239):
MOCOS IGLC2 SPEF2 JARID2 LUM SAFB2 PNMA2 BBC3 HBA2 GRAP2 APOA4 TXNDC2 OBSL1 GTPBP3 FGFR1 MTREX SCAF1 KLK3 KRT13 GFAP IGLL1 A2M ORM2 C4BPB THRAP3
APOC2 C1S EPYC KRT14 PRSS3P2 DDB1 TGM4 ITIH2 ETF1 SPATA31A7 CNOT1 GCN1 LDB3 ELN DGKG SPAST KLC1 GARIN5B SPTLC2 PCDH1 OR3A2 ZNF232 CFB CDC45 OPTN
SERPINA1 VKORC1 A1BG HP KRT6A SCN5A RANBP3 OR8D2 TTN C9 ITGA2 ITIH1 ARMC2 DCD NLRC4 GCC2 AHSG RTKN2 AP4E1 KIAA0232 APOM SLC1A5 SH3BP5 SLC25A13 IGLL5
PLAG1 NUP214 APOC3 GC SERPING1 CACNA1I MACF1 MYL4 TRAPPC11 PDE4B QDPR GSN CD5L IGFALS CHKB FGG SERPIND1 CEP44 CKAP2 PNMA1 IGDCC4 CTR9 PALB2 CLU SMPDL3A
ST13 UBE2L3 TIAM1 TRIM33 SETX HPX DMD C3 LBP TLN2 VTN PON3 CHMP4C PRSS1 KRT5 PEG3 CP TF ABCA6 DNTT MYLK3 SHBG ICAM4 LTBP4 PLA2G4F
APOE MIA2 PRSS3 ITGB5 ITIH4 SAA2 IGHG1 CDCP1 SACK1C DNA2 KIAA0753 ADRA1B DICER1 C1QC PCED1B IGKC TTPAL FGB QTRT2 NCOA3 KCNMA1 TSC22D1 KRT7 HPR ASPM
F2 CST3 CROT TTR C1R SGO2 ZNF292 IGLC1 CDH12 RYR2 FGA RANBP2 SERTAD3 FASN RESF1 ERVK-10 PTPN5 TNS3 SAA4 UNC79 PDPK1 KRT16 SLC9A8 AP1M1 GJC2
AMPD3 RFX7 DUOX1 IGHG2 PAPPA APCS NLRP1 FN1 KRT10 OR2T6 ATM SORBS3 CFD C4BPA AGA CFH KRT1 CACNA2D2 FAM169A PHC3 PON1 F7 ALB C1QA PDZRN4
GABBR1 IGHA1 SLA2 HRG EXOC6 CAMTA1 CLCA2 SLC6A9 KIRREL1 PARD3 DCC AOAH DERL1 AMBP SACS TBC1D19 C4A PF4V1 SETDB2 CNMD APOA2 RRP1B C6 GDF10 KNG1
RLF ROBO3 SLC48A1 KRT9 APOA1 LAT CRB1 KRT6B PLG CABLES1 COL6A6 NPHS1 PPBP PROS1

Link: http://www.ncbi.nlm.nih.gov/gene/341
